GO term: regulation of cholesterol transport
Species: Sus scrofa
Database: Gene Ontology annotations
Description: Any process that modulates the frequency, rate or extent of the directed movement of cholesterol into, out of or within a cell, or between cells, by means of some agent such as a transporter or pore.
Identifier: GO:0032374
Parent terms: is a regulation of sterol transport
Regulates: regulates cholesterol transport
Child terms with annotated genes: regulation of cholesterol efflux (23); negative regulation of cholesterol transport (6); positive regulation of cholesterol transport (21); regulation of intracellular cholesterol transport (7); regulation of cholesterol import (3); regulation of reverse cholesterol transport (1)
Aspect: biological process
Evidence codes: IEA electronic annotation

Genes annotated directly (1):
- APOA4 (apolipoprotein A4): involved in, IEA

Further genes annotated to more specific terms (33):
- TREM2 (triggering receptor expressed on myeloid cells 2)
- EGF (epidermal growth factor)
- NUS1 (NUS1 dehydrodolichyl diphosphate synthase subunit)
- GPS2 (G protein pathway suppressor 2)
- ABCA13 (ATP binding cassette subfamily A member 13)
- PPARG (peroxisome proliferator activated receptor gamma)
- APOE (apolipoprotein E)
- ABCA8 (ATP binding cassette subfamily A member 8)
- EEPD1 (endonuclease/exonuclease/phosphatase family domain containing 1)
- ABCA5 (ATP binding cassette subfamily A member 5)
- CES1 (carboxylesterase 1)
- SHH (sonic hedgehog signaling molecule)
- NR1H2 (nuclear receptor subfamily 1 group H member 2)
- TMEM97 (transmembrane protein 97)
- ABCG4 (ATP binding cassette subfamily G member 4)
- TTC39D (tetratricopeptide repeat domain 39D)
- ABCA1 (ATP binding cassette subfamily A member 1)
- MPO (myeloperoxidase)
- TTC39B (tetratricopeptide repeat domain 39B)
- ADIPOQ (adiponectin, C1Q and collagen domain containing)
- PON1 (paraoxonase 1)
- ABCA2 (ATP binding cassette subfamily A member 2)
- APOC3 (apolipoprotein C3)
- MAPK3 (mitogen-activated protein kinase 3)
- ABCA3 (ATP binding cassette subfamily A member 3)
- APOA1 (apolipoprotein A1)
- LIPG (lipase G, endothelial type)
- PCSK9 (proprotein convertase subtilisin/kexin type 9)
- ARV1 (ARV1 homolog, fatty acid homeostasis modulator)
- NR1H3 (nuclear receptor subfamily 1 group H member 3)
- ABCA12 (ATP binding cassette subfamily A member 12)
- LDLRAP1 (low density lipoprotein receptor adaptor protein 1)
- NAXE (NAD(P)HX epimerase)
